myo-inositol transport
Candida albicans SC5314, Gene Ontology annotations

The directed movement of myo-inositol into, out of or within a cell, or between cells, by means of some agent such as a transporter or pore. Myo-inositol is 1,2,3,4,5/4,6-cyclohexanehexol, a growth factor for animals and microorganisms.

Identifier: GO:0015798
Synonyms: vitamin Bh transport
Parent terms: is a organic hydroxy compound transport
Child terms with annotated genes: myo-inositol import across plasma membrane (1)
Aspect: biological process
Evidence codes: IMP mutant phenotype

Genes annotated directly (1):
- ITR1 (myo-inositol transporter): acts upstream of or within, IMP PMID:18268031
